microRNA: cfa-miR-212
Species: Canis lupus familiaris
Database: miRDB v6.0
Method: targets predicted by MirTarget, scored from 50 to 100; a score above 80 is most likely real

Predicted targets, score 80 to 90 (27):
- ANO4 (anoctamin 4)
- ATF6 (activating transcription factor 6)
- BICC1 (BicC family RNA binding protein 1)
- C6H16orf90 (chromosome 6 C16orf90 homolog)
- CSNK1G3 (casein kinase 1 gamma 3)
- DBIL5 (diazepam binding inhibitor-like 5)
- DDX3X (DEAD-box helicase 3 X-linked)
- EI24 (EI24 autophagy associated transmembrane protein)
- FAM20B (FAM20B glycosaminoglycan xylosylkinase)
- GNG2 (G protein subunit gamma 2)
- LOC480667 (endoplasmic reticulum mannosyl-oligosaccharide 1,2-alpha-mannosidase)
- MFSD2A (MFSD2 lysolipid transporter A, lysophospholipid)
- NAALAD2 (N-acetylated alpha-linked acidic dipeptidase 2)
- NFYC (nuclear transcription factor Y subunit gamma)
- NR2C1 (nuclear receptor subfamily 2 group C member 1)
- NR2F2 (nuclear receptor subfamily 2 group F member 2)
- NRP1 (neuropilin 1)
- POGZ (pogo transposable element derived with ZNF domain)
- RSPRY1 (ring finger and SPRY domain containing 1)
- SLC25A1 (solute carrier family 25 member 1)
- SRBD1 (S1 RNA binding domain 1)
- TANC2 (tetratricopeptide repeat, ankyrin repeat and coiled-coil containing 2)
- UQCC6 (ubiquinol-cytochrome c reductase complex assembly factor 6)
- VAT1 (vesicle amine transport 1)
- VEZF1 (vascular endothelial zinc finger 1)
- XRCC6 (X-ray repair cross complementing 6)
- ZBTB8A (zinc finger and BTB domain containing 8A)

Predicted targets, score 90 to 100 (9):
PIKFYVE, SLC4A10, PAX5, LOC484309, CBLN2, CCDC117, ABTB3, SPG11, MPPED2

Transcript models since retired from RefSeq, score 80 or more (70):
- XM_014111449
- XM_538413
- XM_014119630
- XM_014122143
- XM_014119631
- XM_540305
- XM_014118432
- XM_005626452
- XM_005641284
- XM_014118437
- XM_005624236
- XM_005641291
- XM_014109490
- XM_005615681
- XM_005631175
- XM_005618318
- XM_536048
- XM_005624237
- XM_014112736
- XM_005633374
- XM_547389
- XM_005628867
- XM_005631006
- XM_014116962
- XM_535876
- XM_005626455
- XM_014116839
- XM_005637619
- XM_005641289
- XM_005635553
- XM_537175
- XM_014122475
- XM_014116681
- XM_014112812
- XM_005626454
- XM_005633373
- XM_014116396
- XM_014119562
- XM_014109066
- XM_005624234
- XM_005626457
- XM_005641290
- XM_014119628
- XM_005626459
- XM_005641286
- XM_014119327
- XM_014116684
- XM_844400
- XM_005641288
- XM_014117388
- XM_005641285
- XM_014112814
- XM_014116683
- XM_014109760
- XM_014111205
- XM_005641287
- XM_005641283
- XM_005626346
- XM_005626458
- XM_005624238
- XM_003639462
- XM_005640594
- XM_005624931
- XM_005626456
- XM_014118435
- XM_845104
- XM_014119326
- XM_014119563
- XM_005628265
- XM_005624930
